Set: Thin Skin MP:0001199
Species: Mus musculus
Database: Enrichr library MGI Mammalian Phenotype Level 4 2024
Set type: genes associated with a phenotype
Resource: http://www.informatics.jax.org/

Genes (37):
Gfra1, Pycr2, Twist2, Pdx1, B4galt1, Scg5, Stag1, Arrdc3, Crh, Adamts2, Mir205, Gfra2, Fgfr2, Foxn1, Alx4, Ptprz1, Sfn, Morf4l1, Ppard, Rad23b, Pkp1, Krt71, Dcn, Fgf10, Hr,
Spink1, Eda, Orai1, Ercc1, Edaradd, Prdx1, P3h1, Elovl4, Fgf23, Slc9a1, Gnrh1, Lef1
